GO term: negative regulation of endocytosis
Species: Xenopus tropicalis
Database: Gene Ontology annotations
Description: Any process that stops, prevents, or reduces the frequency, rate or extent of endocytosis.
Identifier: GO:0045806
Synonyms: down regulation of endocytosis; down-regulation of endocytosis; downregulation of endocytosis
Parent terms: is a regulation of endocytosis; is a negative regulation of transport; is a negative regulation of cellular component organization
Regulates: negatively regulates endocytosis
Child terms with annotated genes: negative regulation of receptor-mediated endocytosis (4); negative regulation of phagocytosis (1); negative regulation of caveolin-mediated endocytosis (1)
Aspect: biological process
Evidence codes: IBA biological aspect of ancestor

Genes annotated directly: involved in, IBA (4):
lgals3, LOC116406955, rubcn, LOC100496148

Further genes annotated to more specific terms (5):
dysf ankrd13a lrpap1 ankrd13b unc119
